GOBP_NOTCH_SIGNALING_PATHWAY
Mus musculus, MSigDB 2026.2.Mm, GO biological process

Notch signaling pathway

Exact source: GO:0007219

Members (194):
Aak1, Acvrl1, Adam10, Adam17, Agxt, Akt1s1, Angpt4, Anxa4, Aph1a, Aph1b, Aph1c, Arrb1, Arrdc1, Ascl1, Atoh1, Bcl6, Bcl7a, Bend6, Bloc1s2, Bmp2, Bmp2k, Bmp7, Cbfa2t2, Ccdc85c, Ccn3,
Ccnc, Cd46, Cdh6, Cdk6, Cdkn1b, Cebpa, Cfap58, Cfd, Chac1, Cntn6, Ctbp1, Dicer1, Dlk1, Dlk2, Dll1, Dll3, Dll4, Dlx1, Dlx2, Dtx1, Dtx2, Dtx3, Dtx3l, Dtx4, Egfl7,
Enho, Epn1, Epn2, Etv2, Fam222a, Fat4, Fbxw7, Fgf10, Foxa1, Foxa2, Foxc1, Foxc2, Galnt11, Gas2, Gata2, Gata5, Gdf2, Gdpd5, Gm11690, Gmds, Got1, Grip2, Gsx2, Helt, Herc2,
Hes1, Hes5, Hes7, Hey1, Hey2, Heyl, Hhex, Hif1an, Hnf1b, Hoxd3, Hp, Ift172, Ift74, Ift88, Il17a, Il2ra, Il6st, Irf6, Itgb1bp1, Jag1, Jag2, Kcna5, Kctd1, Kctd10, Kit,
Krt19, Lfng, Llgl1, Llgl2, Lrrk2, Maml1, Maml2, Maml3, Mecp2, Mesp1, Mesp2, Mettl3, Mfng, Mib1, Mmp14, Mrpl4, Nepro, Neurl1a, Neurod4, Nfkbia, Nle1, Nod2, Notch1, Notch2, Notch3,
Notch4, Nr0b2, Nr1h4, Nrarp, Nrip2, Onecut1, Ovol2, Pdcd10, Perp, Pgam2, Pln, Pofut1, Poglut1, Postn, Prag1, Psen1, Psen2, Ptp4a3, Rbm15, Rbpj, Rcan2, Rfng, Rhbdf2, Ripply1, Ripply2,
Rita1, Robo1, Robo2, Rps19, S1pr3, Six1, Slc35c1, Slc35c2, Snai1, Snai2, Sorbs2, Sox2, Sox9, Src, Srebf2, Stat3, Susd5, Synj2bp, Tbx2, Tcim, Tgfb1, Tgfb2, Tgfbr2, Timp4, Tm2d1,
Tm2d2, Tm2d3, Tm9sf5, Tmem100, Trp63, Tspan14, Tspan15, Tspan5, Tspear, Ttyh1, Wdr12, Wnt1, Xirp1, Yap1, Yjefn3, Ythdf2, Zbtb7a, Zfp423, Zmiz1
